# FOXI1 (forkhead box I1)

Organism: Homo sapiens
Source: ChEA3 tissue library, hematopoietic
Content: genes co-expressed with the factor in samples of this tissue

Co-expressed genes (300):
RP11-462B18.3 RP1-209B5.2 WDR38 AQP8 AC090958.1 RP11-452D2.1 MINAR1 ZNF736P8Y SLC2A9 CTD-2207O23.12 AC008984.5 IPO13 AC005042.3 SNRPEP10 TMEM242 PGAM1P10 C11orf65 AC008065.1 GJA9 ENPP2 CEP19 SCARB2 EXOC3L1 PUM1 TMEM231
TENT5B RP11-187C18.3 CABLES1 CDK8 BNIP3P5 RP11-700P18.2 TINF2 RPS15AP7 RP11-477E3.2 FBXO22 RTN4R RP11-79L9.2 FAF2 PTPN23 WWC1 UBAP2 DPH2 CLDN19 PEX6 TRIM16 RP11-727A23.1 FAM86C1P RPS15AP10 LMOD1 SPECC1
PPIP5K2 NMB RFXAP MRRF TRGV4 NDST2 TBC1D8 RP11-266L9.6 VPS25 GNPTAB SPATA20 ASTL ABCD1 NME8 PRPF40A ZNF776 C8orf58 RP11-1042B17.2 PUM2 SART3 VSTM5 ADGRF3 RPS2P52 NPM1P27 ZNF461
PCDH15 ZNF777 ATP6V1E2 IFT88 STARD13 ALKBH5 GPN3 EI24 NUP62 ATOSB LSG1 RP11-2J18.1 NLRP2B ACO2 RITA1 CCNQ SH3GL1P1 TIAM2 GPD1L ORAI3 TSNARE1 ADRA2B SACM1L TMEM39A TAGAP
SH2D2A INPP4A CYCS KRT25 MAPK8 MICA GTF2IRD2B NUDT21 METTL17 TPBG RPL23AP97 RP11-509M23.1 SPSB2 NPM1P46 MPHOSPH10 ANKHD1-EIF4EBP3 ANKRD42 MCUR1 NFE2L3P1 RPA1 YY2 RP11-30L15.4 RP1-308E4.1 PAX1 DNAJA1P2
RABAC1 RP11-526D8.7 LRRC77P NDUFAB1 ATG12 AL355480.3 RAB10 PGLS UTP23 CMTM7 INIP AC073055.2 NUDT7 AC109486.1 CTD-2574D22.6 PIK3CD NSMCE1 PA2G4 COPG1 NPIPB8 THBD ZBTB2 SPACA3 IPO9 DNAJC27
ANKDD1A MCF2 SLC25A22 AC243945.1 RP11-526D8.11 SAXO5 DBP TMEM132B FAM43A NCBP2 CCAR1 B3GNT7 PRR13P5 PRDX4 CHID1 JMJD4 BST1 KCNA1 MYB RING1 TCEAL5 TTLL12 BRSK2 PI4KAP1 PIGH
FHIP2B ATL3 BLCAP RP11-255I10.1 GPATCH2L TFB1M ZNF25 PFN2 NFE2L3 KDM2B RP11-90H3.1 RANBP9 SERPINB8 TXNDC15 MRPS34 RAB21 IP6K2 STAMBP CYC1 HSD17B11 CSNK1A1 EIF4BP2 FAM106DP CACNB4 MEF2B
MATR3 SAAL1 TMX4 CLEC12B EXOSC1 FLT1P1 FAM117B SETSIP RB1 RP4-785G19.2 CIAO2A COL27A1 MPST VPS13C ECHDC2 AC073135.8 CICP6 TTC9C PLAC8 PC AASDH FAM86DP CFAP100 SPINK5 NUP85
AC069368.3 RPL23AP7 STYXL2 F5 ADGRA2 CA11 CACNA1G MLH1 MCM2 RHOU SAMD10 RP11-425L10.1 ROBO2 WWP2 DEFB129 BRSK1 FAM90A23 AL358852.1 RP11-403P17.5 HSPA8P1 CCDC146 GRIK1 DOP1A RPL34P26 RP11-206L10.17
OR5T1 KIAA0232 RP11-217O12.1 TRMT112 TXN2 AC011933.2 IPO5 C17orf107 PHF8 ETHE1 PLEKHA4 LAS1L OR6M1 CR1 MAMDC4 AF111168.1 TMEM192 CHM KPNB1 AGTRAP GMEB2 CITED4 PNMA6B IFT25 GRIN2C
PDZD4 AC243756.1 MTMR9 SPATA31A5 ANKRD33B RUVBL1 ISOC2 ZGRF1 ACTR8 PAGR1 LIAT1 UBE4B RP1-37E16.12 NELFCD IRF1 NPIPB6 RP11-415K20.1 MCM7 RP11-986E7.2 SEPTIN2 ZNF280C CAP1P2 CXCL2 NFX1 FAM90A20
